# TEAD2 (TEA domain transcription factor 2)

Organism: Homo sapiens
Source: ChEA3 tissue library, prostate
Content: genes co-expressed with the factor in samples of this tissue

Co-expressed genes (300):
ATXN7L3, GRN, EPHB4, PLCB3, SULF2, CDH24, PLXNA1, TYK2, LAMA5, LINGO2, STX10, ERF, PKN3, PPP6R1, SLC4A11, ANO9, SEMA3F, FZD2, PITPNM1, MMP14, STRN4, MOGS, INPPL1, DAB2IP, OGFR,
PTK7, DDR1, DDB1, CLPTM1, TMEM94, LHB, UCKL1, CASKIN2, CCNJL, SLC2A4RG, TNS3, DHX30, OPRL1, TAGLN2, CDAN1, SIRPA, APP, ANO8, ARFGAP1, BMP1, SLC35H1, SUMO3, AGRN, SMARCD1, H2BW2,
SCRN2, LZTS2, FAM171A2, SLC9A3, HOMER3, TTYH3, LL0XNC01-240C2.1, ACSF2, TCF3, CLIP2, APOBEC3C, ATF6B, DDAH2, CH507-9B2.5, CUEDC1, FOXL1, CTSZ, LY6E, TRMT1, RNF31, BRSK1, ARHGEF1, GSDMD, FBXL19, POLD1,
CHADL, LIG1, HNRNPUL1, TEPSIN, OSBPL7, PPP1R18, CAPN1, LIME1, CGB7, CORO6, SSH3, ADAM19, EXT1, TM9SF4, INPP5E, MED25, UBE2Z, UBTF, IFI30, DLL1, GNAI2, NLGN2, CTD-2514C3.1, TMUB2, NOTCH1,
TNNT1, SEMA3A, LOXL1, PTTG1IP, PARD3, CDC25B, SORCS2, MACROH2A2, ZFYVE1, DYNC2I2, ITGA3, COL7A1, MRC2, FZD8, POFUT2, MTSS2, SNPH, NACC1, GALNT6, FSCN1, TFCP2L1, MEX3D, BAP1, ACTN4, ZNF512B,
ASXL1, LIMD2, SDC4, PACSIN3, TRAF7, GPRC5C, CTD-2135J3.4, PXN, IER2, SIPA1L1, ITGB4, BLCAP, RP11-281P11.1, MAPKAPK2, TPD52L2, LLNLR-271C9.1, ZNF496, BCR, GPR39, FGD1, RP4-742C19.12, SLX1A, SEPTIN9, TTC7A, CPSF1,
FNDC11, LPAR1, INAFM1, XRCC1, CARM1, DLX4, RTEL1, MCIDAS, CD151, RGS19, LAMP1, SLC25A39, SCRIB, IGSF9, FIBCD1, CADM4, TMSB10, HOXA9, STXBP2, CTB-60B18.23, PPP1R37, MEGF8, H1-0, CDKN2B, ANKRD9,
U82695.9, NUCB1, FNTB, ZSWIM8, GTF3C5, CPNE1, SYCE1L, STX1A, PPP1R13L, DNM1, CAMK2G, CTSA, PLCG1, AP2A1, MGAT1, MST1R, KMT5C, OPN3, MAF1, SAP30BP, GNA12, XYLT2, DDX11, MICALL2, CRIP2,
NPEPL1, CYTH2, LIMK1, KDELR1, ERGIC3, TAF1C, PXDN, SIX5, IFITM10, RANBP3, DKK1, CCNY, SH3BP5L, KLK5, DHX34, CDKN2A, PAX6, LGALS3BP, PNPLA6, SLC1A3, RP11-159J3.1, CTD-2545M3.6, TCIRG1, RABL6, TINAGL1,
PCDHA12, LTBP2, IRF3, HDAC7, SLC7A5, CENPT, ZFYVE19, ZGPAT, SLC44A2, CERK, GAA, SEC24C, ATP13A5, PPT2, DVL3, ZMIZ2, LMF2, ANKS6, SNX8, FKBP9, MAP2K7, BASP1, ARAP3, EML3, MEN1,
ARHGEF18, NELFB, PLCD3, CALHM3, INAVA, PPP2R3B, NR1H2, RAI14, TBC1D2, VSTM5, WIPI2, FRMD7, COL13A1, PABPN1, BCAR3, ZYX, RP11-420K14.3, PLXNB1, PAK6, NGB, PLD2, CDH3, AXIN1, PSEN1, ARFGAP2,
HOXC11, RNF114, EFNB3, UNC13D, AJUBA, MYPOP, ARHGAP27, AC018696.1, DDOST, VEGFC, KRT85, CHMP1A, S1PR5, KCNN4, LPIN3, FBXO2, KCNJ5-AS1, UNC93B1, KLC2, DUSP4, PPP1CA, IL13RA1, PRKCSH, PDGFB, MBTPS1
